Gene list: Conotruncal Anomaly Face Syndrome
Species: Homo sapiens
Database: Harmonizome dataset DisGeNET Gene-Disease Associations
Link: https://www.disgenet.org/browser/0/1/0/C0795907
Set type: disease
Association: gene-disease associations curated from genetic association studies
Measurement: genetic association by data aggregation from genome-wide association and other genetic association studies

Genes (17):
- ARVCF (ARVCF delta catenin family member)
- AWAT1 (acyl-CoA wax alcohol acyltransferase 1)
- COMT (catechol-O-methyltransferase)
- CRKL (CRK like proto-oncogene, adaptor protein)
- CXCL8 (C-X-C motif chemokine ligand 8)
- DGCR2 (DiGeorge syndrome critical region gene 2)
- DGCR6 (DiGeorge syndrome critical region gene 6)
- DGCR8 (DGCR8 microprocessor complex subunit)
- ESS2 (ess-2 spliceosome associated protein)
- FGF8 (fibroblast growth factor 8)
- GP1BB (glycoprotein Ib platelet subunit beta)
- HIRA (histone cell cycle regulator)
- JMJD1C (jumonji domain containing 1C)
- RREB1 (ras responsive element binding protein 1)
- SEC24C (SEC24 homolog C, COPII component)
- TBX1 (T-box transcription factor 1)
- UFD1 (ubiquitin recognition factor in ER associated degradation 1)
